UBTF (human)
Homo sapiens, Enrichr library TRANSFAC and JASPAR PWMs

Set type: genes with a predicted binding motif of a transcription factor near the promoter
Resource: http://jaspar.genereg.net/html/DOWNLOAD/

Genes (1491):
EBF4, MTCL2, NEO1, PSMF1, RNF151, ZFP64, KCNAB2, ADM5, ZNF470, KMT5B, BCOR, RGS12, ETFBKMT, XTBD1, DNAJB2, BCAT2, TMEM205, GSPT2, RBM39, JAG2, TBC1D14, RGS7, CRHR2, NHS, PRSS27,
PLAT, IER5L, NEBL, RGPD5, P3H2, FBN3, SLC66A2, RAC3, TMEM98, CDC25C, RPL28, MZT2B, EEPD1, ARMC5, EXOSC10, FSCB, SURF1, NSD1, SPATA9, TTYH1, PKP1, EXOC3L2, TUBB3, TENT4A, USP51,
FNDC3B, MED7, ZNF680, CABIN1, BCAR1, RORC, SLC38A9, RBM23, AEN, CDH23, SIAH1, MYO1B, TSPAN10, CMTM2, ECT2L, RBM14, ZNF410, SPRYD3, CHGB, LRRC20, RGS6, JUN, PDGFD, BORCS6, SAMD14,
DPH3, C22orf23, CDC45, JARID2, RFC2, POLR1C, ANGPT1, CNOT11, FABP6, SUDS3, EMC10, NPAS4, NKX6-2, RERE, CCR9, SFTPC, IL17RE, TFAP4, SPOCK1, SUSD3, KTN1, ATP5MC2, ZMAT5, DMTN, SYNRG,
BAIAP3, WNK3, ZNF333, ZFP28, IP6K2, HRH3, SMARCE1, WBP1, BPI, LOC645277, EXT2, TMEM229A, CHST7, NRG3, CAMK4, LHX4, GIGYF1, HEXD, LRRC8A, MYL7, TMEM63C, SLC16A1, SAMD11, TM7SF2, ADCY2,
ADAMTS2, HS6ST3, KRTAP5-5, ASXL1, TBC1D3H, CSRP3, SLCO2B1, SH2D6, TACC2, GNAS, UBL7, APOC2, ANKRD30A, FAM131C, TRPV2, RASGRF1, RAX, NAXD, NCAPH, TUBA1C, WNT3A, IQSEC3, GNG5, CNGB1, MSANTD1,
CCDC167, GIPC1, CYB561, SPATA22, ALS2, RGPD4, BTRC, MAST4, UPF2, SELL, SYCP3, SOX21, BACH1, GCNT1, MARCHF1, NRXN2, SLC15A1, FFAR3, SP5, ZNF705D, GABPA, CNIH2, EPCIP, SPRED3, FOXD4L6,
BRF1, PTPN6, AMPD1, MTNR1B, CD3D, TFR2, AHCY, SARNP, YWHAZ, CHAC1, SASH3, MFAP3, GRIN1, CXCL12, ZFP41, PFKM, HSPA14, ZNF45, CAPG, EAF1, C11orf96, ACAT1, TBL2, ELK3, EHHADH,
ZNF41, CEACAM21, ZNF436, RARG, STAP1, CCDC62, CSHL1, AMH, NOD1, MAB21L4, NSFL1C, PHETA2, SLC25A2, FKBP8, DIPK2A, LRRC4, ARMC2, IL21R, PELO, CLEC12B, PRMT2, PPP2R5A, SUFU, ABITRAM, PCSK7,
GFUS, GABARAP, SUGP2, NPHP3, RBFOX1, PGC, PUS7L, GALNT18, TLE3, TBC1D3, PSTPIP2, TSPO, PREP, ESRRA, PPP2R3A, RASGEF1A, DMRT3, MVB12A, HNRNPL, RABL6, IRF4, PDCD11, ANKRD11, CTTN, FBXL19,
SPDYA, CUL2, SUCLG2, MRPS9, RALBP1, KLK7, INSYN2B, TTC3, GAD2, PSMG2, ZNF250, MATCAP1, HSD17B12, NADK, TTC31, PLPP2, DUSP15, DNAJB8, EXO1, TMOD1, MAGEA11, FBXO3, PACSIN1, ANKRD27, PACS2,
PDE6B, LMOD1, AARSD1, SCN5A, ZNF394, LGR6, FSTL4, PLEKHH1, SLC19A3, RIMKLB, PBRM1, SLC10A7, DYNC1LI1, AFDN, C1orf21, MEGF11, NOVA1, P2RY2, SEC14L1, TTLL6, POTEG, PDXK, LEMD2, CEP68, ERCC6L2,
KLHDC7A, IGFBP6, WRAP73, POMT1, SRXN1, CD300LD-AS1, GABRP, CCNA1, UGT1A4, ZNF559-ZNF177, LOC100506581, NEFL, TNFAIP6, HSP90AB1, FAM9B, B4GALNT1, ZSWIM8, NFKB1, SYNPO2, RUSC1-AS1, CCDC13, MYO3A, TMEM132A, GABRB2, RASSF5,
AP5S1, UGGT1, ACTB, C4orf33, GLI4, POTEB, KEL, NUP188, KCND3, RAB3IP, IFT27, FANCL, CALU, PLEKHF2, DAAM1, CPLX2, KLHL11, ZBTB16, ARR3, CAPN3, LINC02875, ALDH3A2, BLTP2, PHF7, PRR5,
PSMG4, ARFRP1, SPI1, LOC642597, COL8A1, LGI2, HSD17B8, CELF3, KIF23, LHFPL1, CDC25B, PLS3, RAD50, TUBD1, TMEM45B, CTHRC1, PABIR3, ARL6IP1, DYSF, TMEM14B, GFER, JAK2, CDR2, PRR14, THYN1,
FXYD3, RNF20, KPNA1, AKAP6, SH2D4B, CYFIP1, SF3B5, LRRCC1, LCAT, GPR146, THEM6, PXT1, AGFG2, CCDC57, FOXO4, PAX3, HERPUD1, TMEM161A, NDUFB10, SAXO6, ASCC1, MPC2, SPTBN1, POLR1E, ZC3HAV1L,
BARX2, ARHGEF40, CAPN2, CAVIN3, COL18A1, LRRC71, CYB5R3, MYH10, ADSS2, COG2, PLPP1, PTGS1, POTEH, GUCA1A, RNF114, NXPE3, CFLAR, CPOX, L1CAM, KIAA0586, ACADM, VGF, ATP5ME, PRAMEF11, EMC3,
YIPF2, GAB3, RALB, DLX3, NFIA, TATDN1, FAM110D, CACTIN, KRT35, PRAMEF15, CELF6, MSMO1, RRM2B, KIF21A, IGDCC4, SIGLEC9, GTF2IRD1, VAMP3, MASTL, RBM4, KIF9, NEFM, AQP11, ZNF25, AKAP5,
SIKE1, MAP7D1, FRA10AC1, TNFRSF14, HYAL1, SLC67A1, TCF7L2, CLEC18B, MNT, COL4A4, DLC1, CENPS, LGALS2, CHRD, PDK2, PRAMEF9, ACTR1A, LYSMD4, ULK3, SYNPR, KRTAP5-8, KRABD4, BRMS1, SLC35E2B, HNRNPH2,
H2AX, KRT17, NUP133, ING1, ADGRF1, CIMAP1C, KCNIP1, ZNF653, HBM, ZNF789, ADK, CAMK2B, NPTXR, UBE2L6, OTUD6A, GPR75, CIT, DMC1, TPSAB1, COL15A1, SOX2, LGI3, NR1I3, CMIP, PRMT6,
PRUNE1, ZIC3, MBOAT7, MED19, SH3PXD2A, RCVRN, DCAF4, SIX5, ZNF462, DNAJB1, TENT5B, COMT, TAS2R31, IL18BP, MAGED1, HSPBAP1, ACP6, CCNF, MARK2, FNDC9, HSPA12B, GDF7, ACTN2, MTMR11, CXCL6,
GDPD3, DCTD, MVB12B, LHX2, KRT13, AMOTL2, GBP5, SYMPK, TMED1, UBE2F, FXYD2, MADCAM1, GABRG1, MGARP, RAPGEF3, CTSE, ARHGAP17, SUMO2, ANKRD13C-DT, CALB1, ZNF600, KLC4, C1QTNF1, TMEM129, CMTR1,
IL24, GCNT7, GAMT, UCK1, COL11A1, IRAG1, H1-3, SRSF7, WDR17, SSR4, SPIRE1, DNAH9, VSIG4, CLN6, RRAGD, SMAD9, SLC25A35, AKT1S1, ENTR1, PRDM8, USP25, KLHL17, DLG2, TNIK, RUBCN,
C20orf96, SPMAP2, PITX3, HERC2, PRDX5, H1-10, ATP5PB, SLC25A24, FAM163A, SLC43A2, DNAJC11, CRTAC1, ALDH4A1, CFAP298, CLU, ETV3, LYPD4, FDFT1, CDYL, ANKRD17, MAP6, CDCA5, NDOR1, TPSD1, PACSIN2,
RELL1, PPP6C, KCNK1, GGT5, NUP50, PRR30, TUBA4A, FBXL6, MAPKAP1, GAN, TMEM59, NUDT11, GRK1, AFF3, CIZ1, THPO, ASB8, TRABD, ZNF513, RBP4, CSNK1D, NFYC, TPRX1, GHRL, ADRB1,
BMP7, ASMT, SEPTIN4, TXNL1, VAMP2, B4GALNT4, ANKLE1, SMOC1, MMD2, BIN2, ALDOA, UCK2, CATSPERT, TRIB2, ZNF692, ZFTA, KCNJ1, TMEM154, SCNN1A, FDX1, CNTNAP5, CSNK1E, BTBD6, CTDNEP1, CD59,
RSPH6A, IVL, SLC6A2, MCTP2, BDNF, PLAGL1, ADH1C, LYL1, MUTYH, CLK3, HEMK1, ANKRD30B, CANX, ATP5PD, EOLA1, RNF144B, ZNF287, POLR2C, PENK, FZD7, HOXD4, PNMA1, OSR2, PRMT7, PSME2,
FGFR2, FAM3B, ZBTB37, VWA1, SFMBT1, PLEKHF1, DMAC2L, C5orf24, TTLL7, FERD3L, EPB41, TMEM127, BIN1, FOXP1, NDUFS2, GOLGA1, HPRT1, IL1RN, PTK7, TARS2, RASGRP2, TGFBR3, SLC1A5, UCP2, ASPA,
SLC6A18, WAC, KLHL6, DECR1, EEF1D, CTPS2, IRF2BP2, GPD2, CERS1, RPS6KA5, ADPRHL1, SPINT1, TEX29, ZNF804A, TSPAN4, CFAP57, CPNE7, ADORA3, KRTAP5-3, ZNF641, TOR3A, KCTD2, CDHR5, UST, LHX9,
AKTIP, ACOT8, ARID5B, ANKRD16, INPP4B, ZNF185, CAPRIN2, APBA1, STARD10, MAU2, IRX6, BRICD5, ZBTB40, GTF2IRD2, CCT5, PFDN4, ITIH3, NDUFA7, MAPK9, SNRPN, IFITM2, ADGRG1, ELN, SLC35E2A, CTSZ,
ZMIZ2, SMAD2, TMEM200B, C2orf68, SIGLEC12, BORA, DZANK1, DHX9, CHID1, IBSP, LRRTM4, TSEN34, SLC8A1, ZFP42, MICALL2, KCTD1, PTPA, TARS1, KRT74, COL9A3, C3orf18, IL4I1, MEOX2, TCOF1, ZDHHC17,
COL11A2, GALP, PGLYRP2, MROH7, ARHGAP5, DDX24, LTAP1, CNN3, C5orf15, DNAH6, BUB3, FOCAD, BDH2, CEP57, CELSR3, GRIN2A, USP28, GOPC, IRF3, PCDH11X, TEX38, OSBP2, ITPKA, OPRK1, TMC5,
NUDT13, SERPINE2, FN3KRP, POTED, MPIG6B, LINC01587, MCL1, SLC4A11, HTR4, EDRF1, TLCD3B, CLEC4D, FOXN3, CSF2, SCAND1, ZNF319, MED12L, EIF4E2, ELFN2, MKI67, OLIG3, POLA1, OVOL2, DPYSL2, AHCYL1,
SFXN1, EIF3M, BCCIP, DLG4, SIM1, PRR35, PCDH18, MAOB, MINK1, CNPY2, POTEM, CLXN, MRPL12, ZNF559, TNNT3, BNIP1, WIZ, ARL6IP4, TOR4A, GPR162, PAFAH2, DGKQ, FAHD1, SPMIP6, RCCD1,
MYEOV, SLC35B3, PASK, MLLT10, AADACL3, TSSK4, NEURL4, TNFRSF13C, MCCD1, C1QTNF8, CD163L1, SULT2B1, RBFOX2, ETS2, ISG20, PDLIM7, LYG2, APOL3, BCL2, TAS2R43, MXRA5, TEAD3, CYFIP2, ESPL1, TOP1MT,
MPG, NAT14, UQCRQ, SORBS1, CPD, SYT1, POFUT2, AFTPH, NAV2, ZNF33B, RPS6KA2, HAND1, NTN5, KLHDC10, DDX5, DENND4B, UROD, PCDH19, SLC5A11, GAPDH, BRD2, RGS11, INF2, DGCR2, THAP8,
INSM1, PIP5KL1, TSLP, DAXX, HTR5A, C4orf46, C15orf62, RHPN2, HMGCL, CFAP47, PGF, LIN37, DUX4L6, NUP98, GARIN5B, NDRG2, NETO2, NR2E3, PSG4, TREML2, ZNF70, NFE2, PAN2, ACTR6, CLCA2,
PRR13, SNAP29, ZNF497, IVD, CNTN2, CALHM3, RASL11B, LRP2, TADA1, KRT83, CNIH1, MAGEA4, WNT5A, FASN, ZRSR2, TNFRSF1B, POTEA, MAN2A2, ACOT7, MAPRE2, SETD7, ACTN3, ITPR2, LAMA3, PKMYT1,
DUSP5, FXYD7, ADORA2A, ZNF160, ISLR2, WDR5B, NANOS1, BRWD1, TXNDC17, LDB2, CCAR1, HELZ2, TJP2, PRPS2, PCDH8, PPA2, ZNF354A, SDF2, EML3, FIMP1, APRT, RPL32, CYSRT1, HOMER1, ST18,
ETFB, SLC10A4, MIA2, SNCA, TTC39A, VSX2, GGACT, ARHGAP11A, AADAT, SLC33A1, STAT3, DSTYK, AKR1E2, FPGS, ASRGL1, DLGAP1, NOL3, RAB37, AMPH, BAIAP2L2, ZNF34, GSX2, DGKZ, HOXB8, ACOX1,
CLEC10A, CLEC18C, ACAN, CTDSPL, FLT1, MUC13, SEC16A, OGFOD1, TSPAN17, C6orf62, XRCC3, ODR4, PNMA5, CTRB1, XKR8, MAPK14, ACTMAP, TUBGCP5, MIF4GD, TBC1D5, VAV2, IGF1R, LRP12, ANO6, GTPBP10,
ZSWIM3, CRIP1, FECH, STRN3, FRAS1, DTWD1, CLCNKA, PTS, CHTF18, IL6ST, LILRA4, TENT5A, OXR1, TBC1D32, F9, EPHB3, ZSWIM7, CFAP92, FANCI, PPP1R27, MEGF6, WSB2, AIRE, CIMAP2, FLI1,
IARS1, SIGLEC14, REEP1, CXCL2, PEX16, UBE2C, SPATA2, SEC61B, FERMT2, DUOXA2, PDZD11, HMX2, LMF2, HAUS8, PNCK, DMP1, FHL1, GPC4, ESPN, MOXD1, EGFR, PLCH1, ADM, TLK2, TMC4,
ULK1, EXTL1, GLUL, DNAJB11, MELTF, SLC8B1, GPSM1, XRCC6, PCOLCE, DMAP1, RCN2, HOXC6, MUC6, RDM1, TEX14, PTP4A2, FOS, NSG2, BACE1, SRPRB, ZNF689, TNFRSF25, RNF32, TRPV5, DTHD1,
TINAGL1, OSGIN1, PARP16, SIM2, ZSCAN26, GRK3, C20orf144, SERPINB6, YY1AP1, PGBD1, SLC13A4, P2RX7, NETO1, RSAD2, MZB1, CNTNAP2, SHROOM2, CCNG2, RBM14-RBM4, BRINP3, PYY, IFNW1, ECE1, ZBED5, KCNJ10,
CHRDL2, ADH4, DDX4, RUMY2, DLG3, CNTN5, LRBA, RAB32, PHF12, ADGRV1, CENPL, SNURF, ATL3, ZMYND8, C10orf90, LCA5, PRR22, THADA, RALYL, DEGS2, COASY, CDNF, AGAP1, ENG, CAPN15,
VASH2, TP53INP1, MORN1, GABRD, TCERG1, NCF4, ISG15, ADD1, LZTFL1, SLCO1A2, ETV1, SERP1, PTCHD4, LRFN4, UNKL, ANO2, GRHL3, PPP2R2C, AEBP1, SLC8A3, DNAH14, GRAP2, LOC389333, RCN1, LYAR,
PCYT1A, MOAP1, TBC1D29P, DRAXIN, CFAP157, PKNOX2, POFUT1, MAFG, AURKA, RBP1, CMTM1, RGL3, MYF5, CLCC1, GCC2, RWDD1, PTPRD, SCGB1D1, LOC645781, MOCS2, BORCS5, PROX1, PSMB11, MKNK1, KRTAP21-3,
FDXACB1, NPEPL1, PXYLP1, ZMYND11, EREG, TEX35, HES6, RGPD8, UBE4A, DDR1, SIDT1, PNPLA6, LCMT1, DUX4L7, AGER, ORC5, CDHR2, KCNN1, ONECUT2, HOXA9, YBX2, KRT5, SIGLEC8, LETMD1, STEAP3,
TSPAN32, ZNF326, DIP2A, ENAH, HSPD1, IQSEC1, DLX4, RPH3AL, SLC6A17, RAB3A, ZNF366, UVSSA, PTPRE, MYO18A, PRSS55, PPP1R9A, SPEF2, ZFYVE16, SLC24A4, PLCB4, LIMS1, CD36, DEFA1B, SLC23A3, ACTG1,
FXYD5, SLC35D3, TJAP1, INS, OLIG1, PTPN1, NBPF4, SEC22C, SYNE1, INPPL1, MIR646HG, VIT, LIN7C, ADRA1D, CAPN9, KIF12, DRC4, ELAVL3, ELMO3, PTRH1, TM6SF1, ZDHHC24, ATG101, TAPBP, SLC25A13,
KBTBD8, APLN, CRIPT, SSBP3, ZNF135, VDAC2, ATP2B4, POU4F1, LINS1, CCNL2, EPS8, PACRG, CABS1, WFDC6, PDLIM2, OLA1, CLRN2, MSRB3, GLB1L3, TMEM106C, LIMS3, GALM, ABHD18, CACNB2, DMKN,
VCX, DUX4L5, UQCRH, CKLF, IFNB1, CALN1, LILRA5, PIGH, CDC42BPB, SIAH3, AGT, USP42, AIG1, ALG1L1P, CREB5, CRACD, TMEM39B, SERINC5, CD72, SLC39A12, WDR83OS, ARHGAP11B, GPATCH11, NKRF, CCNE1,
IQCJ, TMEM134, LOC100132288, METTL6, PMEPA1, LMBR1, SLIT2, TRIM8, RFPL2, EOLA2, SETD4, PALLD, MINPP1, LNPK, NCCRP1, EEF2KMT, SLC25A45, MAP2K7, RNF25, FFAR1, AURKAIP1, UCKL1, ATP4A, TMEM80, WNT3,
BFSP1, GOSR2, UCMA, ADGRE5, SGSH, UBE2D2, NUBPL, RHOH, CCDC3, SLC7A6, ACSL5, ZNF8, PYCR1, NBPF11, LTBP2, RASGRP3, HAS3, SMS, CLVS1, TMEM150C, RTN4IP1, CENPT, AGPAT1, TYW1B, PWWP3B,
TNIP2, HP1BP3, DAP, GPAT3, ANK1, STUB1, EBP, COL6A2, FN1, SMAD7, SLC6A3, KMT2E, FUCA1, AKAP13, TMEM41A, CEACAM8, SPTBN4, NFS1, RAE1, ARHGAP25, MOB3A, TFCP2L1, MCMDC2, FBXO7, PTEN,
FAM76B, NAA30, ERICH6B, PAK6, CBX1, FZD9, MEIS2, IPO4, HSF2BP, SLC35D4, PRAMEF10, TRIP13, CADPS, ST3GAL3, ACE, DNASE1L2, BDKRB2, RPL38, SLC5A1, ITGA2, PRSS3, PRPS1, DRP2, KCNA10, PIGK,
SELENBP1, SLCO2A1, PRKCD, SEMA4D, BHLHE23, ITGB4, BCR, DUS2, LINC02694, GNAT2, USP3, GET4, ABAT, TNFAIP3, SLC26A8, ARSA, ZEB1, B4GALT6, LAMTOR4, DUX4L2, ZDBF2, MUSK, NOS3, FAM110A, TRIM7,
KCNK17, EIF5AL1, MGAT1, SETD1B, IFNGR1, RSBN1L, CLMB, ANO8, POLR2B, GCGR, NT5DC2, NASP, GALNT2, MAX, MTMR9, ATP1A3, NID1, SH2D4A, SSNA1, TAMM41, RDH13, CSAD, PLAU, CATSPER2, MAP2K3,
P2RX1, LFNG, PCSK6, ATP2A1, NCF2, AAMDC, LMAN1, SCN8A, NEK6, ITSN1, ZNF683, DIRAS1, HSPB7, BEST4, RAVER2, TPSB2
